Organism: Mus musculus
Source: Gene Ontology annotations
Aspect: biological process
Evidence codes: IDA direct assay

Genes annotated directly (1):
- Slc6a1 (solute carrier family 6 (neurotransmitter transporter, GABA), member 1): involved in, IDA PMID:12815026

GO term: gamma-aminobutyric acid reuptake
The uptake of gamma-aminobutyric acid (GABA, 4-aminobutyrate) by neurons or glial cells. This process leads to inactivation and recycling of neurotransmitters.
Identifier: GO:0051936
Synonyms: GABA reuptake; gamma-aminobutyric acid uptake involved in synaptic transmission
Parent terms: is a gamma-aminobutyric acid transport; is a amino acid neurotransmitter reuptake
